Organism: Homo sapiens
Source: Enrichr library huMAP
Set type: proteins that physically interact with the named protein or belong to its complex
Resource: http://proteincomplexes.org/

Genes (34):
SRSF6, PRPF31, CD2BP2, U2AF2, THOC2, SRRM2, AKAP12, U2SURP, RBM39, DDX5, SRSF7, ACIN1, SF3A3, SF3A1, SRSF1, SART1, CDC5L, PSIP1, SNRPD2, RANBP2, CPSF6, PRPF40A, SNRPD1, PRPF19, SLC30A4,
PRPF8, SRRT, SF3B2, LOC102724594, PRPF40B, EFTUD2, SNU13, DDX23, SRSF11

Gene list: RBM25
